# regulation of ATP biosynthetic process

Organism: Rattus norvegicus
Source: Gene Ontology annotations
Aspect: biological process
Evidence codes: IEA electronic annotation; ISO sequence orthology

Any process that modulates the frequency, rate or extent of ATP biosynthetic process.

Genes annotated directly (2):
- Pid1 (phosphotyrosine interaction domain containing 1): involved in, IEA
- Sphk2 (sphingosine kinase 2): involved in, ISO

Further genes annotated to more specific terms (23):
- Adcy10 (adenylate cyclase 10)
- Antkmt (adenine nucleotide translocase lysine methyltransferase)
- Atp5if1 (ATP synthase inhibitory factor subunit 1)
- Atpsckmt (ATP synthase c subunit lysine N-methyltransferase)
- Dnajc30 (DnaJ heat shock protein family (Hsp40) member C30)
- Eno1 (enolase 1)
- Entpd1 (ectonucleoside triphosphate diphosphohydrolase 1)
- Hnf1a (HNF1 homeobox A)
- Il4 (interleukin 4)
- Map2k1 (mitogen activated protein kinase kinase 1)
- Mir675 (microRNA 675)
- Myc (MYC proto-oncogene, bHLH transcription factor)
- Ndufc2 (NADH:ubiquinone oxidoreductase subunit C2)
- Parp1 (poly (ADP-ribose) polymerase 1)
- Ppara (peroxisome proliferator activated receptor alpha)
- Prkn (parkin RBR E3 ubiquitin protein ligase)
- Sirt1 (sirtuin 1)
- Slc25a12 (solute carrier family 25 member 12)
- Stat3 (signal transducer and activator of transcription 3)
- Tafazzin (tafazzin, phospholipid-lysophospholipid transacylase)
- Tmsb4x (thymosin beta 4, X-linked)
- Trem2 (triggering receptor expressed on myeloid cells 2)
- Vcp (valosin-containing protein)

Identifier: GO:2001169
Synonyms: regulation of ATP anabolism; regulation of ATP biosynthesis; regulation of ATP formation; regulation of ATP synthesis
Parent terms: is a regulation of purine nucleotide biosynthetic process; is a regulation of ATP metabolic process
Regulates: regulates ATP biosynthetic process
Child terms with annotated genes: regulation of mitochondrial ATP synthesis coupled proton transport (4); negative regulation of ATP biosynthetic process (5); positive regulation of ATP biosynthetic process (17)
